Organism: Homo sapiens
Source: DisGeNET, all sources
Class: Disease or Syndrome

Score 0.3 or more (1):
- CYP7B1 (cytochrome P450 family 7 subfamily B member 1)

Score below 0.1, mostly text-mined (12):
- SPG11 (SPG11 vesicle trafficking associated, spatacsin)
- DDHD1 (DDHD domain containing 1)
- ALDH18A1 (aldehyde dehydrogenase 18 family member A1)
- HSP90B2P (heat shock protein 90 beta family member 2, pseudogene)
- PLA2G6 (phospholipase A2 group VI)
- FARS2 (phenylalanyl-tRNA synthetase 2, mitochondrial)
- NT5C2 (5'-nucleotidase, cytosolic II)
- ATP13A2 (ATPase cation transporting 13A2)
- FBXO7 (F-box protein 7)
- PANK1 (pantothenate kinase 1)
- SPG14 (spastic paraplegia 14 (autosomal recessive))
- SFXN1 (sideroflexin 1)

Disease: Spastic paraplegia type 5A, recessive
UMLS: C2931356
